cardiac arrest
Homo sapiens, Alliance of Genome Resources disease annotations

A congestive heart failure characterized by a sudden stop in effective blood circulation due to the failure of the heart to contract effectively or at all.

Identifier: DOID:0060319
Synonyms: Asystole; asystoles; Cardiopulmonary Arrest; circulatory arrest; heart arrest
Parent terms: is a congestive heart failure
Evidence codes: IAGP association of genotype and phenotype; IEA electronic annotation; IEP expression pattern

Associated genes (19):
- ABCC8 (ATP binding cassette subfamily C member 8): implicated via orthology, IEA based on Abcc8 (Rno)
- ACSL3 (acyl-CoA synthetase long chain family member 3): implicated, IAGP PMID:22661490
- ADRA2B (adrenoceptor alpha 2B): implicated, IAGP PMID:12535806
- ANK2 (ankyrin 2): implicated, IAGP PMID:12571597
- APOB (apolipoprotein B): marker, IEP PMID:17045270
- ATG7 (autophagy related 7): implicated via orthology, IEA based on Atg7 (Rno)
- CCL5 (C-C motif chemokine ligand 5): marker via orthology, IEA based on Ccl5 (Rno)
- DYNLL1 (dynein light chain LC8-type 1): marker via orthology, IEA based on Dynll1 (Rno)
- EP300 (EP300 lysine acetyltransferase): marker, IEP PMID:19577077
- GAS5 (growth arrest specific 5): marker via orthology, IEA based on Gas5 (Rno) | implicated via orthology, IEA based on Gas5 (Rno)
- IL18 (interleukin 18): marker via orthology, IEA based on Il18 (Rno)
- IL6 (interleukin 6): marker, IEP PMID:23906927
- ITGB3 (integrin subunit beta 3): implicated, IAGP PMID:20846430
- ITPR1 (inositol 1,4,5-trisphosphate receptor type 1): marker via orthology, IEA based on Itpr1 (Rno)
- KNG1 (kininogen 1): implicated, IAGP PMID:19716087
- MIR23A (microRNA 23a): marker via orthology, IEA based on Mir23a (Rno)
- PPA2 (inorganic pyrophosphatase 2): implicated, IAGP
- TNF (tumor necrosis factor): marker via orthology, IEA based on Tnf (Rno)
- TRPM4 (transient receptor potential cation channel subfamily M member 4): marker via orthology, IEA based on Trpm4 (Rno)
